Organism: Candidozyma auris
Source: Gene Ontology annotations
Aspect: molecular function
Evidence codes: IEA electronic annotation

Genes annotated directly (1):
- CJI97_005284: enables, IEA

GO term: pyruvate carboxylase activity
Catalysis of the reaction: ATP + bicarbonate + pyruvate = ADP + 2 H+ + oxaloacetate + phosphate.
Identifier: GO:0004736
Parent terms: is a ligase activity, forming carbon-carbon bonds
